Organism: Mus musculus
Source: Gene Ontology annotations
Aspect: biological process
Evidence codes: IDA direct assay; IEA electronic annotation; IMP mutant phenotype; ISO sequence orthology; ISS sequence or structural similarity

Genes annotated directly (6):
- Vps54 (VPS54 GARP complex subunit): involved in, IMP PMID:28658628
- Vps52 (VPS52 GARP complex subunit): involved in, IMP PMID:28658628
- Syt7 (synaptotagmin VII): involved in, IDA PMID:25860611
- Vps53 (VPS53 GARP complex subunit): involved in, IMP PMID:28658628
- Vps51 (VPS51 GARP complex subunit): involved in, IMP PMID:28658628
- Pip4k2a (phosphatidylinositol-5-phosphate 4-kinase, type II, alpha): involved in, ISS; IEA; ISO

Further genes annotated to more specific terms (2):
Arl8b Tpcn2

GO term: vesicle-mediated cholesterol transport
The directed movement of cholesterol, cholest-5-en-3-beta-ol, or cholesterol-containing compounds, by membrane-bounded vesicles.
Identifier: GO:0090119
Parent terms: is a vesicle-mediated transport; is a cytosolic transport; is a intracellular cholesterol transport
Child terms with annotated genes: endosome to lysosome transport of low-density lipoprotein particle (2)
